Organism: Homo sapiens
Source: Enrichr library ARCHS4 Cell-lines
Set type: genes most highly and specifically expressed in a cell line or tissue across uniformly processed public RNA-seq samples
Resource: http://amp.pharm.mssm.edu/archs4

Genes (2395):
ALDH8A1, DDX24, EIF4A1P2, TSPOAP1, USP7, SUSD4, SLC16A10, DDX18P1, KCNG3, DNAAF11, HIGD1AP14, LETM1P2, TMSB4X, SASH3, KRT2, SPATA13, IL32, PRSS30P, ZNF491, ARL4C, ADCYAP1, LAX1, FNBP1, POLR3G, THUMPD1P1,
FABP5P7, ERP27, CHIC1, MPPED2, SHISA2, DAP3P2, OR6L2P, CD93, PEX5L, ZGRF1, BIK, RPSAP13, PSMA8, IKZF2, HNRNPKP2, MCEMP1, ANTXRL, IGHV4-39, PKMP3, NPAS4, DPY19L2P2, LRIT3, MYCN, ZFP91, FYN,
ZNF518A, CLEC11A, EML6, SLC40A1, CASP8, AFG2A, CENPV, HMGN5, NPM1P10, TUBE1, ZNF830, SUB1P1, SLC25A15, HNRNPA1P52, DDX6P2, ICAM4, ARHGAP44, RPL30P2, RIMS3, CD8A, PPIAP11, CASP8AP2, NUDT21, DDX60, HSPA8P1,
HNRNPA1P21, PIPSL, LYAR, FUT7, ARHGAP15, GRIN3A, LRP2, ZNF184, DDX10, TRIM46, ANKRD20A4P, PPP2R1B, EDEM1, UBE2FP1, TIFA, PTMAP5, ARHGDIB, DNTT, LAT, OR13H1, RTL3, OR1F12P, CERKL, CCDC88A, MYOZ3,
METTL14, GALNT12, HCG27, C1QTNF9B, TMEM74, SEPTIN7, ZFY, METTL18, CD47, CEP164P1, SCAI, HNRNPRP1, EIF4BP9, TRBV12-3, IGHV3-29, CD28, MYO18B, EEF1A1P7, RNF32, CBY3, ZNF597, CABP1, SUDS3P1, MAGEA9, LCP2,
KBTBD11, IRF8, RAPGEF4, IGHVII-40-1, DDX10P1, XYLT1, ZBED4, PTPRE, MRPS31P4, TRGV5P, FGF9, IGHV3-35, VASH2, ZNF671, RASGEF1B, TTC14, MRPS31P5, USP32P2, KLRA1P, IL2, LDHBP1, TCEA1P2, GBP1, VN1R42P, CD72,
PHF20L1, TRGV4, DCAF4L1, HENMT1, CD1C, KIAA0319, KCNH8, TNRC6C, ULBP2, SPATA2P1, FAM204BP, HMGB3P22, IL36A, SUMO1P3, KIF26A, RPS7P9, BCL11B, SAMD9, SLC39A8, DUTP1, RPS4Y1, ARL5C, CENPUP2, SSBP2, RPL37AP1,
GPR183, SMARCE1P6, ZNF644, CEP63, IGHV3-38, CENPS-CORT, TRIM9, CYP4F29P, GVQW1, RPL29P23, AKR1B10P2, BPIFA3, PA2G4P1, SIDT1, DPRXP3, SGO2, IKZF1, BICDL1, CEP76, UBASH3A, RPL34P22, ZNF286A, AFF3, TRBV13, SRSF10,
ERCC5, GUCY2D, NETO1, DDX43P1, RLIM, BEND6, SNTG2, AGAP2, ETV6, FANCD2OS, PCNX4, PMFBP1, CWF19L2, TMEM220, NBEAP3, RAD51AP1P1, LYSMD2, KRT8P34, IGHV1-24, ZNF887P, CD2, FMNL1, PBX4, YIPF7, CARD11,
CCDC39, AHSA1, MAP1A, FAM30C, ZNF669, TMEM151B, NPM2, RNASE6, KCNK17, ARHGAP9, EEF1A1P24, HNRNPCP1, LY96, SH3GL3, PHF11, TSPYL5, FAM184A, MMS22L, NIFKP1, RNASEH1, GCNT7, RASA2, KRT1, GPR79P, LYG1,
NXF5, DISC1, MFSD1P1, RPL7P10, XRCC6P4, LRIT2, CELF2, FAM111A, RPL21P75, ANKRD44, TAS2R64P, CYMP, WDR36, STAMBPL1, KHDRBS3, TRGV2, SLC25A52, ANKRD20A1, PLK4, ANKRD31, EAF2, RTL6, TESPA1, VNN2, ARL4AP2,
PITX2, HOXA6, CRYZP1, SUMO2P1, ERHP1, CYP11B1, RUNX1, QRSL1, TDRD9, ELOVL5, PTP4A2, TRIM13, ARK2C, BMAL1, CCDC181, USP37, PRF1, CFAP53, ZDHHC20, RPL12P42, MGMT, GOLGA8UP, MAPK6P3, PLCXD2, RRP7BP,
KCNIP4, PBX2P1, CYP3A4, CCP110, FBXO16, GRAMD1C, GPSM3, TMOD2, VRK1, CCDC42, SNX18P13, LRRC39, STK38L, BFSP2, PSTPIP1, BIVM-ERCC5, STAG2, ZNF683, LIMD2, PTPN2, IGHVIII-38-1, SVOPL, IL9R, PBRM1, HLA-DOA,
TIPIN, EFCAB7, TAS2R15P, NPM1P26, PCNPP1, TRAV13-2, SETP20, ZNF71, SMARCAD1, NUCKS1P1, CST7, ICA1L, DBR1, OPALIN, BUD13P1, PGAM1P5, DDX25, KCNQ3, DYDC1, CD6, PCBP3, H4C13, PTTG1P1, IQGAP2, NAT1,
OR10T2, ZBTB44, BTLA, CACNB1, ILDR2, SMARCE1P3, NLRC3, RPL26P9, LRRIQ3, AKAP5, CACNA1C, SKAP1, TRAT1, HMGB1P27, MYCBPAP, TMC8, TTF1, OCIAD2, STAC3, HCFC2, TRIM34, RSL24D1P3, ZFP91-CNTF, AKNA, C3orf86P,
SMCO2, PRKCQ, MCPH1, CHN2, ITPKB, CEP97, ZDHHC4P1, GFI1, FLT4, GXYLT1P2, RAB33A, DOCK3, SYN2, ISM1, ANOS2P, PRKCA, GALNT8, PLEKHG4B, EPM2A, HOXD8, P2RX5, NUP58, AIF1, PLEKHO1, ZNF430,
ADAD2, MKRN3, RORA, NOP58, NFATC1, ZNF443, BAZ1A, CCDC136, VN1R108P, MFNG, EEF1B2P2, TMEM255B, GIMAP4, RBM48, DENND6A, ITGAL, MTF2, SLAMF6, FASLG, NAP1L3, OMD, HACD4, MFSD6, TRO, CCDC102B,
INSIG1, SIT1, PTMAP1, ATP8A1, EAF1, PRKCH, DBF4, P2RY10, CD1B, SHQ1, FCF1P8, TRPM6, WT1, SETSIP, TTLL9, ACTG1P22, TMEM63C, KLHL23, PTPRN2, CDADC1, TNFRSF8, HTR5BP, TLCD3B, BTBD10P1, SACS,
CHI3L2, CPEB3, DBP, DIAPH2, NOS2P1, ADAM22, RALGAPA1P1, HNRNPCP3, BEX5, CASD1, IL1R2, TXLNGY, PTP4A2P2, LRRC1, OR7E128P, TAF1D, RAB9B, MFSD2A, ZNF594, HTATSF1P2, EOMES, SELPLG, AGGF1P1, GCNT4, PEX1,
RBMXP2, S100Z, BOLA1, PMS2P9, BARHL2, ZBTB1, HMGB3P21, MBNL1, CNKSR2, PAQR3, FAM133DP, DSCC1, EPHA3, ATAD5, PIWIL3, KCNK5, DYRK3, TAS2R13, LRRC10B, FIGNL2, NANOS3, USP41P, PAICSP4, SLA2, TCP11X2,
MYT1L, SEMA4D, RSL24D1P11, NGLY1, FABP6, GYS2, LRRC18, ABI3, TRAV19, PLEKHG4, CDH4, ZNF570, CD247, DOCK10, CCKBR, GUSBP4, CTSW, OR1AA1P, SH3TC1, CFAP20, NEK10, RPS4Y2, KIF21B, IGHV3-43, GSC,
ANKRD36B, HUNK, DPF3, GZMH, AKAP3, SCN8A, TRGV8, OBI1, RNASEL, RTP5, CCR8, COL6A6, TMEM237, FTH1P24, SAMD15, ACSS1, ZNF256, SPDYA, SLC2A3P4, MRAP, CCDC179, FKBP4P1, TRHR, RAB39B, HTR2B,
SALL4P7, RPL21P121, CD7, FBXO25, H2BW2, NPM1P29, DCK, HORMAD2, OR7E14P, DDX3Y, IRX3, HMGB1P20, PMCH, PRR13P1, TTC5, EIF4HP1, MGAT4A, KCNA3, MAGEB18, CMTR2, TREML2, CHORDC2P, FAM180B, TOPORS, SCN2A,
RPS7P3, RAG1, LCP1, RNASEH2B, DNAH6, ZNF658B, FBXL14, TRBV20-1, UQCRFS1P1, B3GAT1, ATP8B3, POU5F1P6, SHISA7, SNX5P1, FAM86LP, ADAM33, HASPIN, DTX1, ZNF654, ABCG1, CMTM2, RPS16P5, ANKRD20A18P, SNX10, TAL1,
ACSF3, BICD1, CYRIB, FGFR1OP2, PAG1, IGHV3-33-2, SOX4, NANP, TNNT3, TAF1A, BMS1P22, RASL10B, SEC63P1, XAF1, ALOX5AP, BSPRY, EIF3EP1, TENT5C, TIGD4, FBXO43, MYT1, CYP4F35P, LRRN1, MPHOSPH9, SLCO3A1,
NAP1L4P3, UNC93B3, RANBP2, ARL14EP, DCAF13P3, RIMBP3B, TEX30, RRM1, IFNL3P1, RPA4, OSBPL9P4, DOCK2, PDE6B, RIPK3, GLIPR2, RNF212, SUGT1P3, PTPRC, JAM3, DNAJC27, YPEL1, ZNF711, JAKMIP2, IRX5, KRT18P59,
RPL23AP38, RGS18, CBFA2T3, ERLEC1P1, TRBJ1-6, PIANP, EIF4A1P10, YBX1, PSMA6P4, DMRTC1B, SLC46A3, THAP12P9, EPHB6, HDAC9, HSPA8P11, GNAQ, PAX6, PDIK1L, SYK, CHIAP1, THAP1, THOC1, CARF, UCP3, PPP1R26P1,
OTUD4P1, KBTBD7, ARPP21, PKD2L2, BEND3P2, NBPF17P, CD244, ZNF805, TNFRSF4, ATRNL1, CICP16, H3C3, OR6K1P, SLC2A3P1, NPM1P37, EEF1B2P6, SLAMF1, SLC32A1, IPCEF1, NRSN1, RNF144A, GNG2, HDAC4, ARL11, KBTBD8,
MOB1B, PVRIG, LST1, OR52W1, USP1, GUSBP9, FOXO3B, ZNF831, RFLNA, OR7E100P, KCNV2, TCEAL2, SCD5, CCDC62, RPL7P16, CLIP3, ZNF57, SPNS3, UBXN10, APBA2, RAPGEF5, KRT17P2, KIF6, ST8SIA4, FAM169A,
MRPL40P1, NUP50, OR1J1, VIPR2, APOBEC3D, NUDT8, RB1, IWS1, DMC1, PSMB9, IGHV7-34-1, CEACAM21, CD79B, PTMA, SYCP2, TAPBPL, RPSAP53, CTCF, PRDM8, ASB14, ELF1, CNTF, CCNL2P1, PNMA3, TIPE2,
LAPTM5, HNRNPA1P62, CD48, UBE2Q2P10, ELOVL4, ATP23, ZC3H12B, OTUD6B, MED30, MPZ, EEF1GP1, HMGB1P4, CD3E, DNM1P47, RAC2, DPRXP1, USP49, NPM1P27, TRAC, NPM1P31, CDK6, SBK1, TLL1, HOMER2P2, ZBTB49,
RETREG1, CUX2, TMEM131L, TAS2R19, WBP4, BRD7P2, HSD17B6, OR13K1P, TRIM71, NXF3, TRBV28, RPS4XP18, SMC5, APBB1IP, UTY, AGRP, ZNF521, LCK, KCNAB2, RUFY3, PIGHP1, ADA, PRAME, SLC43A3, NME9,
PROK2, CXCR4, RMND5A, ROPN1B, RPS26P11, RPL7AP28, TAS2R14, GIMAP6, CBFB, LY9, P2RY8, ARID2, RAB44, RAD23BP1, ZNF43, RARS1P1, ANXA2R, LRRIQ1, RGPD1, CKLF, WNT1, RBM44, ZNF354B, TRGC2, ADPRM,
CHRNG, ZNF543, RSBN1L, CCZ1B, NCR2, NDUFB5P2, IGHV3-36, CCDC73, CHD1, PTPN22, PLGLB2, HMGB1P12, GALNT18, RASAL1, TM6SF1, SET, ARID3C, TRAV18, KDM5D, CFL1P8, RPL23AP22, SEPTIN6, HMGB1P18, E2F2, ZC3HAV1L,
ABCB5, DGKA, RBBP4, XKR7, TAS2R46, SELP, GSTM5, ZNF583, NMI, INPP5D, GLB1L3, TACC1, HCLS1, CD200R1, LRRC36, CEP83, IGLV4-60, CHEK1, LIME1, ZDHHC15, NEDD8-MDP1, HSPA8P9, RPL23AP29, C9, TRBV8-2,
RGL4, IRF1, DHX58, PROX1, H2BC1, ZNF557, PPP2R2DP1, TSPAN33, CDC42EP3P1, PITPNM2, GPRASP3P1, CCDC66, NEU3, KIR2DL1, TRIM60P18, NSG1, BCL11A, GSTM1, PSMA6, NEPNP, ZNF484, PNMA8B, RPL19P18, ITPRIPL1, EVX2,
CD53, TPRKBP2, EPSTI1, CTAGE7P, CTSG, CXCR3, MIOX, SEPTIN3, SUMO2P4, PALD1, MTCO3P29, GOLGA8H, MSTN, SEH1L, TRBV9, TNFAIP3, CYTIP, LRRCC1, ZNF569, PEBP1P3, ZSCAN12P1, CARMIL2, PNMA2, GALNT13, ATP6V1G2,
TSGA10, AASS, PIK3R1, FAM106A, ANKRD36, CDKN2D, PIK3R6, PYHIN1, ANKRD18DP, TRMT10C, BHLHE23, NAP1L1P2, CDCA7L, CASP3, MAP4K1, SMG1P1, SLC5A10, HVCN1, RAD9B, GBP3, ACY3, HYDIN, FAM161A, PAX9, CPVL,
ZNF273, ADAMTS19, OR55B1P, SMIM24, RASSF5, MSL2, ZNF18, SOBP, PRSS2, FIGNL1, CD84, SP3P, EIF1P7, ZNF518B, DCLK3, CDK5R1, DMRTC1, ZNF786, GRK3, GTF2IP11, AKR1D1P1, WWOX, TRBV5-8, ANKRD63, HNRNPA3P11,
ANKRD20A5P, GABRB2, DEF6, PDCD6IPP1, POLR1F, ZNF799, SELL, SEC14L1P1, HNRNPCL2, PXK, FRYL, EVL, CDC25A, OGN, SLC25A14P1, SCML2, BCAT1, RTKN2, PLN, TMSB15B, PLCL2, HNRNPFP1, CEP128, DGKE, PIGFP2,
GGT1, RGPD8, TAOK3, TSTD1, SP4, TRBC2, NETO2, ARMC2, TRBC1, ZNF782, TRIM36, WDR76, HYCC2, TREX2, DOK2, DNMT3A, ICAM2, ATP2A3, DGKG, DENND1C, ZNF182, GRK6P1, RANBP6, CCNI2, XRCC6P2,
SPSB4, MATR3, GAPDHP74, ZFP92, MYLK2, HMGN1P36, MINAR1, IGHV3-37, MTND5P28, PNLDC1, AQP3, SHANK1, SATB1, BTN3A1, TMPRSS3, CLEC4A, GTSF1, POTEB, RAB8B, CORT, SF3B1, HSPA8P18, CHUK, FCHO1, MOCS1,
RIMBP3, CRTAM, LEF1, ENPP4, ARHGAP31, PPP1R1B, TRBV27, LRTM3, TASP1, TCP1P1, ICAM3, ANKRD18EP, CCDC34, NEIL3, EBF2, HNRNPA3P9, EVI2A, MRPS36P1, DFFB, SENP7, NAP1L5, KLKB1, DPPA3P2, PELI2, GNGT2,
NPM1P35, GCNT1P1, FAM110C, THEM7P, OR2U2P, RRAGD, CHN1, DOCK11, UBE2V2P3, MAP9, SNX20, MLC1, FABP5P12, NPM1P5, H1-3, ZNF100, KCNIP3, HPGD, SAXO6, APLF, GSX1, BOLL, CD5, GIMAP7, NCKAP1L,
CCDC144BP, ICOS, BRD7, IL2RA, AVPR2, GPR34, FRG1, SLC10A1, POLE2, U2SURP, CCRL2, FDPSP3, TBC1D21, PRR23D1, CHRNA6, SPON2, TMEM14EP, PRDM13, UMODL1, KIAA0408, HIGD1AP18, KSR2, PAIP2B, GIMAP5, PRPF40A,
GFRA1, SLTM, RPL7P26, TFAP2C, TRPM2, RPAIN, PSMA6P2, BID, TRBV30, LAIR1, CHST2, FRG2EP, GCSAM, DUSP2, GZMK, DCAF13P1, NEXMIF, FSD1, TMEFF1, SEPTIN1, FAM24B, TCP11X1, EIF4BP7, PLAAT5, TRAF5,
RBM8B, SV2A, HSPA8P5, LSAMP, NAE1, KIF3A, SVIL2P, RPL31P49, RPL12P1, PTPN7, TRGV1, H3C11, SINHCAFP2, RASAL3, KRT8P46, PXYLP1, TXLNB, H2AC14, FAM78A, WIPF1, CCL1, FABP5, ERCC6L, HSPE1P7, CACYBPP2,
GPR101, ACAP1, PRR23D2, GZMB, PDZD9, NKG7, RPL21P129, VPS13C, ACOT12, SINHCAFP1, RTN4RL1, KCNJ10, CBX5P1, TTC4P1, STAG3, CPEB1, STK26, IFIT5, GPR65, THAP12P1, ZBTB24, FLI1, C1QTNF3, EML5, ALG1L5P,
KRT18P6, LRRC63, SLC9B1, PLEKHF1, RAET1K, RIOK1, SLC68A2P, HDC, FAM204CP, NPM1P8, TDRD15, GPR22, GXYLT1P3, CCNT1, RPL5P8, PTPRD, ASTE1, ODCP, VPS25P1, ATP13A4, RPL23AP81, GLRB, GRSF1, MCUB, PNPT1P1,
TKTL1, MAL, BMP2K, FRMPD4, OR11H13P, MRPL3P1, GALNT9, EMB, PRELID3BP11, CD300A, OR7E41P, ANTXRLP1, MAX, YY1P1, DCP2, THY1, AK9, BRCA2, WAS, HMGB1P5, UCP1, NFYA, PLGLB1, APBA1, LGALS9,
P2RY14, SMKR1, GTF3A, BTF3L4P3, FUT4, MC2R, EGR2, SARDH, IGHV3-33, SIPA1L2, UPRT, CT45A11P, RFTN1, PPATP1, TTC16, GNRHR, CPXM1, OR7E94P, CAPN14, TPTE2P5, CDC42SE2, PTGER4, GPR18, WDHD1, B4GALNT3,
LMNB1, RFPL3S, KCNMB4, HNRNPU, DDX18P5, SMG1P7, ITGB2, APOBEC4, CCDC14, TLR9, RAP1GDS1, SLAIN1, ITPR2, ITGB1BP2, TMEM232, CORO1A, RPL23AP12, LYPLA1P3, PINX1, RSAD2, STMN1, BRSK1, ZNF286B, ZNF724, SUPT4H1P1,
IGHV3-15, CSGALNACT2, PHEX, KCNRG, IGHV3-41, EXOC7P1, PRKY, CXCR6, C1QTNF4, PAPOLB, NPM1P19, ATAD2B, DBIL5P, MIX23P1, UHRF2, THAP12, USP50, OR52B3P, PTCRA, VAV1, BCL2L15, ZMAT1, PHF5A, WDR17, PLXNC1,
AFF2, SP7, RRN3P1, DPYS, SUMO2P8, RBM11, GMFG, NTRK3, N4BP2L1, TPP2, PGBD1, MED28P7, ZNF107, MRGPRD, SYTL1, CRACR2A, PGBD4P1, BOLA3P3, TMEM170B, SOCS4, H3C12, MAPK6P4, GNRHR2P1, GPR151, YES1P1,
MSANTD4, SAMD13, BTBD6P1, AKR1E2, PAXBP1, RBPJL, IL7R, TAS2R63P, NKX2-6, MRPS6P2, CYFIP2, MSL3B, TERF2IP, TNPO1P1, MMAA, PARP11, OMG, CAMK4, SNX16, HMGB1P35, HNRNPR, TMEM154, OR5K2, SERINC5, KRT8P39,
PPP1R2P1, HDAC1, POLG, TUB, CLGN, CCNE2, CD1A, TSPAN5, ZNF670, CHCHD6, RPL23AP49, TSHZ3, ZNRF1, TMSB4Y, CXXC4, XKRYP7, SMG1P6, THYN1, RESF1, ABT1P1, HSFY2, FNDC9, SPACA9, AEBP1, LBHD1,
MAGEL2, SCN5A, TMIGD2, RPL7P48, SRRM5, TBX21, PARP8, SMARCE1P1, BEX2, IL22, RNF150, NUDT19P3, TRBJ1-3, IL26, ADAMTS1, RASSF2, FAM133B, SP110, CCDC191, TGFB3, RPL7P35, TIAM1, ARAP2, ALKAL2, CD96,
BDH2, PTPRCAP, ZBTB32, EIF1AY, YBX1P6, CDCA7, EIF5P1, IRAK1BP1, ENPP7P11, JAML, ASPN, TBC1D10C, PTPN6, USP9Y, GDF9, NEUROG2, TBC1D32, RHOH, TSLP, MYOM2, KATNAL2, PLCL1, JADE1, ADGRF3, TCEA1P4,
LAP3P1, EGR4, KRT18P31, BIN2, DNAJC5G, TMED11P, ZNF177, TMEM71, GXYLT2, PIP4K2A, CD1D, GIMAP2, CDY4P, CCDC171, WNT8B, RAB15, ALG1L3P, PPM1E, SAMD12, NPM1P12, RBBP8, CD1E, RPL23AP2, CA8, CD69,
BEND5, SLC18A2, PDCL3P4, SETP14, PCDHGA10, LKAAEAR1, H2BC10, NEK11, GCNA, EEPD1, H2AC3P, ACRV1, ABCD2, PTPN2P2, RPL23AP20, FABP7P1, TAS2R30, MBP, TRARG1, SLC31A2, GOLGA6L11P, RBM34, NUDT11, CCNB3, ESYT3,
RPL21P116, ZNF699, PDS5B, HMGB1P38, DBF4P1, GPR171, LPXN, NUP210L, ZEB1, BEND3P1, KCNJ1, ZMYM2, EXOG, NUCB2, SSH2, TMEM18, TAF5, RPS3AP39, PRR29, GABRB3, KCTD4, TYMS, RCSD1, KIF15, S1PR1,
IL2RG, KIRREL2, SETP4, LRRC37A, COLQ, BOLA2P2, CYTH1, CAMKV, RSBN1, TPTEP1, BEND4, GZMA, RANP4, FAM30B, ZNF540, TTYH2, NOC3L, ANKLE1, FBLN2, TLX2, MCF2, POLHP1, NTAN1P3, STAT4, CUZD1,
TCP10L, CDHR1, KRABD2, LCORL, MTND4P15, ELMO1, ZNF689, RGPD3, SLC9A9, DISP3, HSPA8, ASRGL1, KLHL32, RPL12P30, HMGN1P38, HSPA8P20, FABP5P1, STT3B, POLR2B, EMILIN2, SH2D3C, GOLGA5P1, RPL5P31, MZB1, CHAT,
GASK1A, GAS7, NKX3-1, IGHV3-19, MYH3, PGM2L1, CYP26B1, HUS1B, ASF1A, STK4, CCDC59, IKZF3, RPGR, RPSAP41, ASCL4, ASTL, ARHGEF6, KIT, GOT2P3, SRP9P1, HIVEP3, IFFO1, ABHD17B, NFATC2, ADAMTS7P1,
HSPA8P7, R3HCC1L, NEURL1, HTATSF1, ATP1B1P1, PM20D2, GML, HCST, ZAP70, RASGRP2, DYRK1A, RSPH10B2, FGD3, ZSCAN2, POU4F1, RPS26P21, PGBD5, RRH, CCT4P2, SPINK2, TMED8, RHOU, TSHR, TAS2R20, CCR4,
RARRES2P2, PURG, ZNF292, GRAP, ACKR5, MAP4K4, RPL5P32, ZBTB18, ZNF285BP, DHX9P1, PIK3R5, GINS3, CYP4F34P, GUCY1A1, RAG2, HSPA8P16, ARHGAP45, DENND1B, VILL, IGHV3-13, ZC4H2, SLC24A5, HERC5, TAS2R50, GBP5,
GYPC, HSFY3P, ERAP2, HHIP, USP17L4, ZBTB14, LYPLA1P2, GPR63, PNMA6B, GAS2, RPL23AP37, MYO7B, PTGDR2, TRAF3, RIOK2, CCDC88C, CYP2U1, MTND3P23, DYNC1I1, ANKRD36C, SFMBT2, SOX1, ZFP1, TMPO, TRBV7-3,
PUM3, HNRNPMP1, GUCY1B1, SEPTIN14P12, NUF2, HOXD13, ANKRD26P3, MYOT, TGS1, CD3D, KIF4CP, LRRC70, TPSD1, CCR9, HNRNPA1P59, PRRT4, ACTG1P11, TAGAP, FAM149A, NEDD1, EBF1, BCORP1, CD3G, ZNF519, PDP2,
IPO8P1, SCAND3P1, PPP4R2, ANKRD20A2P, MTCO3P1, CD52, CRLF3, SNX19P3, HMGN1P37, RPS3AP4, SLA, ZNF613, PRKG2, BNIP3P38, CD40LG, CHMP4BP1, BLM, TMEM185AP1, RBM48P1, PRPF18, SIX3, SERPINB8, GNA15, FDXACB1, RFXAP,
CCDC116, RIBC2, LIMS2, FLT1, PRR13P5, KLHL6, DUTP7, ROPN1, PIK3CG, IPO5P1, ALDH1A2, OR7E125P, NDUFAF4P1, LMO1, MCFD2P1, ATP1A3, PLA2G12AP1, PDZD4, CT45A10, TRBV12-5, HS3ST2, OSTCP8, PLEK, GRAMD4P7, MYEF2,
MTND2P30, HOXD12, CEP85L, HES4, CD27, FRG2B, ANKRD20A11P, NIN, LRRC38, CCDC15, KLHL11, LHFPL1, FBXO48, RHOQP1, CD8B, PPIEL, HOMER2P1, EPDR1, PDCD6IPP2, CMTM1, GNAQP1, RPL7AP65, FYB1, KIF7, ANO5,
OSM, PTMAP2, POGLUT2P1, NASP, SETP1, PIKFYVE, PLEKHA2, DRAXIN, SLIT1, FABP5P10, AGGF1P2, ACSL6, FAM216B, FAM32BP, DBH, EVPLL, TENM1, PPP1R8P1, INTS6L, BTBD18, ZNF77, HERC2P10, NDST3, IKBKE, LPAR5,
MED12L, RPS17P13, INPP4A, ITGA4, CHST11, PINLYP, CCDC138, CLSPN, STK17A, RCC2P6, RUNX3, PSD4, ERICH5, SETP21, SIRPG, PNMA6A, STARD5, HNRNPA1P76, GIMAP1, FAM27E3, UBE3D, CCR5, DCAF8L1, OR1H1P, TRIB2,
H1-6, RRN3P3, CEP70, NPM1P36, BEX1, ANKRD7, CEP152, WAPL, CRYGN, TRAPPC13P1, MALRD1, HOXC4, MYB, MAGEA9B, BCLAF1P1, RARRES2P1, TPM3P7, DNM3, MTND2P11, TNF, VN1R80P, RGS6, CCDC152, ZNF345, FAM90A20,
PACC1, PLGLA, MTCL3, LRRC37A9P, CEP135, ASPHD2, GDF10, LTA, IRAG2, CEP78, TNFSF4, H2BC14, TAS2R39, ARL6, TSPAN7, CD83, NANOGP2, TRAV8-6, GLRA2, KCNA6, RASGRP1, ULK4, NPPC, PTAR1, ARHGAP4,
ZC3H11B, TMX2P1, TNN, EEF1A1P32, KMT5AP1, NRN1, AMPH, MACF1, TRAV8-2, IGFBP2, CX3CR1, KLHDC1, PIK3R3, MAK16, ENO1P4, MYO1G, MLLT11, RGCC, SVIP, IGHV4-59, ARHGAP19-SLIT1, GRAPL, GPA33, PDSS1, CSNK2A3,
EVI2B, SAMD9L, AUTS2, ADGRA2, KRR1, TFIP11, NEK7, PPIAP15, PDCD1, RPL31P7, FNDC8, CYP26A1, KNOP1P2, CCT2, SFPQ, SPDYE19P, BUD13, RNF130, TMEM121B, DDHD1, FXYD2, NEMP2, TRBJ1-4, NAB1, ZNF658,
GATA3, PHF14, ENDOD1, FAM209B, HMX3, CENPU, PDS5A, TRBV6-5, THEMIS, OR2B8, CMAHP, PTMAP8, LTB, TBC1D1, SMC1B, UBASH3B, FADS2, HIC1, PHKA1P1, ATP8A2, CYP2E1, PABPC1P7, WDR74, CAMK2N2, STOX1,
P2RY12, PI15, NPM1P48, C11orf16, TPM3P2, DAAM2, FLACC1, SLC6A20, UBR1, LSMEM1, GPR174, ADCY10P1, SNRPN, CD38, PPT2-EGFL8, FAM133CP, ZNF603P, NELL1, LCT, PARM1, OXCT2P1, ACTG1P2, FGD5, LINGO4, SMG1P2,
RGPD4, MFAP3L, RFX8, PREX2, LRRIQ4, CDK20, VDAC2P3, ITM2A, SP3, SLC4A4, PTCHD3P2, MICU3, ANAPC4, DNAH10, DNAJA1, GPR84, LDC1P, SNX18P9, BCL2, CNOT6L, RORB, FGR, TMA16P2, BATF3, VAV3,
ZC3HAV1, VCPKMT, IGSF22, HNRNPDL, GPC5, SPN, FAM117B, ANKAR, GPR17, BACH2, SNAP25, SMIM18, PPP1R12A, RPL32P29, HSPA8P3, BCHE, PPM1L, GRAP2, EFL1P1, MS4A15, HNRNPA1P63, MAGOH2P, TCF12, OR11H12, IFI16,
SOSTDC1, KRT73, SMIM17, TAF9BP1, CTXN2, CNTD1, PALM2AKAP2, GJA1P1, AOAH, KRT77, ZNF32, CHRNA3, MSH4, PHF21B, BATF, RPS3AP14, LRRC28, AGGF1P3, DNAJB14, HSPD1, CRISPLD1, SV2C, TRPC5OS, EIF4A1P8, GAB4,
ITK, LRR1, PSMA6P1, RIMKLA, PRL, MFAP4, TOPBP1, IGHV3-42, PMS2P2, FAM209A, TRBV5-4, HELLS, BMP10, UTP20, ISCA1P4, ARHGAP25, HACE1, ANKRD62P1, ZNF714, ZNF33BP1, MRPL30P1, CHAC2, SETP17, PMEPA1, EXOSC3P1,
RPS3AP9, NPM1P9, IGHV4-34, RPL36A-HNRNPH2, RPL14P3, POU3F3, INSM2, EDDM3CP, SDHDP6, XRCC5, OR5S1P, FABP5P3, PHB1P5, CCSAP, MAGEA4, PKIA, SCN3A, LARP4P, JAKMIP1, ARHGAP19, HOXB4, SLC16A7, KLF12, PDE7A, PLEKHA8P1,
RPS3AP29, NOVA1, CMTM3, IFIT1P1, UQCRBP1, PLCB2, ADAMTS17, UBE3AP2, SMC2, ZNF92, HAUS6, ACER1, MAPK9, N4BP2, CMPK2, ZXDA, ATP10A, NPM1P34, ING2, TMEM132D, SOWAHA, FAM124A, MCM10, ZC3H8, SAAL1,
DPY19L2, RCBTB2, KCTD19, SLFN11, PECAM1, BBOF1, TAMALIN, FAM111B, ANKRD28, LIPI, HNRNPC, GJA3, TRBJ1-5, PPP1R1C, IFT70B, GVINP1, ISY1, EIF4A1P4, USP44, RGPD2, ZNF549, TRMT6, USP17L1, TTC24, PSMB8,
FCMR, MEP1B, TUBAL3, SPTBN1, CCDC144CP, ZFAND4, EXOSC9, TRBJ2-2P, CLEC2B, SLC4A8, USP27X, GPC2, SAMSN1, FBXW7, ABCB10, LDLRAD4, RAB37, HSF2BP, OR7E47P, IFI44, INSYN2B, IGLL1, NMNAT1P1, RPL31P33, CEMP1,
CCT6A2P, RSRC1, IL16, CD79A, NKD2, HMGB1P9, ACBD7, LIG4, BDP1P, H2BC3, CD82, PHF24, PPP4R4, LRGUK, ETS1, CEP55, OR4F28P, ODAD4, ANKRD20A9P, TRGV5, PTMAP3, CNTRL, NRROS, SLC60A2, RPL12P19,
TSHB, SEMA3G, RHOT1P2, XPNPEP2, APPL1, TAS2R31, PARVG, MND1, STXBP5L, OLA1P1, SMARCA5, C2CD4C, JPH1, KCNH2, ZBTB6, HAUS6P3, HMX2, DPYD, SMCO4, TSPAN2, SMCHD1, TCHH, GID4, HELQ, THAP9,
TOX, LRRC37A15P, NPM1P38, EBLN2, PI16, FSTL5, PHF7, TFDP2, DPP10, RETN, IL22RA2, HSPA8P8, UBE2SP1, LAMP3, LZTFL1, FNDC7, TM7SF3, DUTP6, RAB28P5, PPP1R16B, TXK, ZNF852, BLK, RPS3AP15, PRKCB,
STK17B, MTCO3P40, UHRF1, TCF7, DNAJB5, HOXA1, IGHVIII-44, ADORA1, METTL15P1, H1-5, HNRNPA1P68, NDN, HEY2, FAM78B, OR7E154P, RPL5P9, RPL21P65, CEBPE, GNRH1, RTTN, KRT72, KLF2, FIP1L1, CNR2, TRAF3IP3,
RGS17P1, RPL18AP7, SUB1P3, CAVIN4, NTNG2, MYO1A, CES3, ABRACL, SETP11, TRGV3, MDFI, PHB1P12, PDE1B, TRGV7, MVB12B, HMGB1P45, IL23A, GRAMD4, SETP2, SIGLEC18P, CHRNA9, H2BC27P, SIX6, PDE3B, SOX11,
EIF2S2P4, NINL, UBE3A, HOXA7, MDH1B, GSDMD, TNFAIP8, P2RY13, CLIP4, PPM1M, KIR3DL2, TEX19, PTER, BCL7A, ZDHHC23, ANAPC10, MIPEPP1, GCH1, ZNF624, GRID1, SSTR3, RHOT1P3, TRBV7-2, EIF4EP5, PABPC1P1,
ZNF22, ATG3P1, EEF1B2P3, KCNJ4, NAP1L2, ZNF157, ZNF705EP, CUBN, NSFP1, UNC5CL, LRRC34, CLK3P2, PPIHP1, CD226, BIRC3, RPL7P52, PTP4A1P6, IGSF9B, ZP1, MAP3K19, SUMO2P7, WDR82P2, AKR1C6P, RPL17P3, VANGL1,
DRC5, TUBB4A, IFNAR2, FERMT3, ACTG2, IGLVIVOR22-2, DDX18, LILRB2, CCR12P, VLDLR, HMGB1, TOP2B, EFCAB14P1, OR4D1, HSPD1P2, CKLF-CMTM1, TUBB1P1, CCDC112, KIF27, B4GALT6, TRBJ1-2, POU3F2, ZNF101, ARHGAP30, CELF6,
ATG9B, LGALS9B, LZTS1, RPL26P35, ALKBH8, RPL23AP35, GSPT2, EMBP1, TNFSF8, UBAP1L, MTND4LP7, HNRNPA3P2, CCDC74A, SUMO1P4, RBM33, PHOSPHO1, FSIP1, SORCS3, LDHAL6EP, SH2D1A

Set: JURKAT
